Organism: Mus musculus
Source: MouseCyc, ConsensusPathDB

Genes (10):
Aldh18a1, Arg1, Arg2, ENSMUSG00000111321, Gls, Gls2, Oat, Otc, Prodh, Prodh2

Pathway: citrulline biosynthesis
